positive regulation of calcium ion-dependent exocytosis
Bos taurus, Gene Ontology annotations

Any process that activates or increases the frequency, rate or extent of calcium ion-dependent exocytosis.

Identifier: GO:0045956
Synonyms: up regulation of calcium ion-dependent exocytosis; up-regulation of calcium ion-dependent exocytosis; upregulation of calcium ion-dependent exocytosis
Parent terms: is a regulation of calcium ion-dependent exocytosis; is a positive regulation of regulated secretory pathway
Regulates: positively regulates calcium-ion regulated exocytosis
Child terms with annotated genes: positive regulation of calcium ion-dependent exocytosis of neurotransmitter (1); positive regulation of acrosomal vesicle exocytosis (2)
Aspect: biological process
Evidence codes: IBA biological aspect of ancestor; IEA electronic annotation; ISS sequence or structural similarity

Genes annotated directly (4):
- RPH3A (rabphilin 3A): involved in, IBA
- RPH3AL (rabphilin 3A like (without C2 domains)): involved in, IBA
- SCAMP5 (secretory carrier membrane protein 5): involved in, IEA; ISS
- STX1A (syntaxin 1A): involved in, ISS

Further genes annotated to more specific terms (3):
- HYAL3 (hyaluronidase 3)
- SYT1 (synaptotagmin 1)
- ZP3 (zona pellucida glycoprotein 3)
